GO term: N-acetyl-beta-glucosaminyl-derivative 4-beta-N-acetylgalactosaminyltransferase activity
Species: Bos taurus
Database: Gene Ontology annotations
Description: Catalysis of the reaction: an N-acetyl-beta-D-glucosaminyl derivative + UDP-N-acetyl-alpha-D-galactosamine = an N-acetyl-beta-D-galactosaminyl-(1->4)-N-acetyl-beta-D-glucosaminyl derivative + UDP + H+.
Identifier: GO:0033842
Synonyms: N-acetyl-beta-glucosaminyl-glycoprotein 4-beta-N-acetylgalactosaminyltransferase activity
Parent terms: is a acetylgalactosaminyltransferase activity
Aspect: molecular function
Evidence codes: IEA electronic annotation

Genes annotated directly (2):
- B4GALNT3 (beta-1,4-N-acetyl-galactosaminyltransferase 3): enables, IEA
- B4GALNT4 (beta-1,4-N-acetyl-galactosaminyltransferase 4): enables, IEA
